Organism: Homo sapiens
Source: Harmonizome dataset HMDB Metabolites of Enzymes
Set type: metabolite
Association: protein-metabolite associations by manual literature curation
Measurement: association by literature curation

Genes (34):
- MGLL (monoglyceride lipase)
- APOE (apolipoprotein E)
- MOGAT3 (monoacylglycerol O-acyltransferase 3)
- APOA4 (apolipoprotein A4)
- MTTP (microsomal triglyceride transfer protein)
- APOB (apolipoprotein B)
- CPT1B (carnitine palmitoyltransferase 1B)
- PNPLA3 (patatin like domain 3, 1-acylglycerol-3-phosphate O-acyltransferase)
- LIPC (lipase C, hepatic type)
- CETP (cholesteryl ester transfer protein)
- MOGAT2 (monoacylglycerol O-acyltransferase 2)
- LIPF (lipase F, gastric type)
- CES1 (carboxylesterase 1)
- DGAT1 (diacylglycerol O-acyltransferase 1)
- MOGAT1 (monoacylglycerol O-acyltransferase 1)
- PNLIP (pancreatic lipase)
- LIPE (lipase E, hormone sensitive type)
- PNLIPRP1 (pancreatic lipase related protein 1)
- PLB1 (phospholipase B1)
- LPL (lipoprotein lipase)
- PNPLA4 (patatin like domain 4, phospholipase and triacylglycerol lipase)
- APOC3 (apolipoprotein C3)
- APOA1 (apolipoprotein A1)
- CEL (carboxyl ester lipase)
- LIPG (lipase G, endothelial type)
- PNLIPRP2 (pancreatic lipase related protein 2 (gene/pseudogene))
- P4HB (prolyl 4-hydroxylase subunit beta)
- SLC27A1 (solute carrier family 27 member 1)
- DGAT2 (diacylglycerol O-acyltransferase 2)
- CPT2 (carnitine palmitoyltransferase 2)
- CD36 (CD36 molecule (CD36 blood group))
- LIPA (lipase A, lysosomal acid type)
- CPT1A (carnitine palmitoyltransferase 1A)
- APOA5 (apolipoprotein A5)

Gene list: TG(15:0/22:6(4Z,7Z,10Z,13Z,16Z,19Z)/18:3(9Z,12Z,15Z))
Link: http://www.hmdb.ca/metabolites/HMDB43794
